Organism: Homo sapiens
Source: miEAA, miRTarBase mature

microRNAs (32):
hsa-miR-374a-3p, hsa-miR-4658, hsa-miR-3926, hsa-miR-6894-5p, hsa-miR-548s, hsa-miR-335-3p, hsa-miR-8063, hsa-miR-3659, hsa-miR-382-3p, hsa-miR-6818-5p, hsa-miR-1238-5p, hsa-miR-5197-5p, hsa-miR-6515-5p, hsa-miR-4698, hsa-miR-766-5p, hsa-miR-765, hsa-miR-6867-5p, hsa-miR-1250-3p, hsa-miR-153-5p, hsa-miR-3118, hsa-miR-574-5p, hsa-miR-4758-5p, hsa-miR-8081, hsa-miR-892a, hsa-miR-6820-3p,
hsa-miR-511-3p, hsa-miR-3164, hsa-miR-7154-3p, hsa-miR-134-5p, hsa-miR-943, hsa-miR-6790-5p, hsa-miR-4443

microRNA set: GABRB2
